Organism: Homo sapiens
Source: miEAA, miRPathDB GO Biological process mature

microRNAs (34):
- hsa-miR-548ay-5p
- hsa-miR-548h-5p
- hsa-miR-548y
- hsa-miR-200c-3p
- hsa-miR-493-3p
- hsa-miR-146a-5p
- hsa-miR-548am-5p
- hsa-miR-548ab
- hsa-miR-548b-5p
- hsa-miR-548bb-5p
- hsa-miR-6870-5p
- hsa-miR-548ak
- hsa-let-7b-5p
- hsa-miR-200b-3p
- hsa-miR-487b-3p
- hsa-miR-548o-5p
- hsa-miR-548d-5p
- hsa-miR-548j-5p
- hsa-miR-548as-5p
- hsa-miR-548ad-5p
- hsa-miR-548c-5p
- hsa-miR-548au-5p
- hsa-miR-7111-5p
- hsa-miR-191-5p
- hsa-miR-548ap-5p
- hsa-miR-548ae-5p
- hsa-miR-548w
- hsa-miR-548ar-5p
- hsa-miR-559
- hsa-miR-21-5p
- hsa-miR-4723-5p
- hsa-miR-548i
- hsa-miR-548aq-5p
- hsa-miR-548a-5p

microRNA set: histone ubiquitination
